EBF1 (EBF transcription factor 1)
Homo sapiens, ChEA3 tissue library, skin

Content: genes co-expressed with the factor in samples of this tissue

Co-expressed genes (300):
NFIA, PCMTD1, P2RY14, KMT2E, RERGL, CCDC152, PDCD4, TSPAN8, ANGPTL5, NPY1R, SMIM14, YPEL2, LVRN, N4BP2L1, NOVA1, CPE, PCDHB4, TRA2A, RAB1A, HIPK1, AXIN2, ID4, MAF, RAI2, GAS1,
SMARCA2, PTGDR, MAP4K5, KL, TFAP2C, SPAG16, SIAH1, EMCN, PREPL, CLDN8, MYLK4, SH3D19, ZNF273, SSPN, CD1E, HECA, ZC2HC1A, ITM2A, PPP1R2, NFIB, CCL14, FBXW7, CA13, ANKRD46, ARHGAP12,
OTUD7A, SASH1, SPRY1, PHYHIPL, CD1A, HOOK3, C7, ZFAND6, SLC22A3, ZNF677, L3MBTL4, TULP4, BCL11B, POLR2M, TGFBR3, SCN7A, LIFR, CNTD1, PCMTD2, CH507-9B2.9, SELENOP, NPTN, LAPTM4A, GABARAPL2, CARD8,
CCL15-CCL14, CHPT1, CDC42SE2, LEPR, MEAF6, TNFRSF13C, CLCN3, CD9, NEBL, C11orf71, CPEB3, SH3BP2, CYP21A2, NDUFA5, OTUD1, RAB14, FAM204A, CLEC2A, AADACL2, TRAPPC6B, PPP6C, AFF1, MAT2B, CTD-2290C23.1, TMEM100,
RAB2B, ZBTB18, RNF149, RAB6A, RTN1, MMD, GLCCI1, PPP4R3A, RPL23, GATM, MDFIC, GLDN, GAN, TNFRSF19, H3-3B, ZBTB43, AC025335.1, MKRN1, TPRG1, LMBRD1, MBNL2, TMEM65, MYB, FAM153A, EGLN1,
CPEB2, GIPC2, SLC15A1, RUNDC3B, CLPX, MRFAP1L1, FAM13C, SRRM1, TCF4, CDC37L1, CTD-2287O16.1, RAB40B, PER2, CSF2RB, BTC, ARNT, HAL, RCOR3, NUDT4, PTGFR, STXBP3, ETFBKMT, PANK1, RP11-569G9.7, PCDHB14,
LRRC1, REST, UVSSA, PROS1, HNRNPH1, IL33, FBXO3, GCH1, TMEM106B, SRGAP2C, RETREG1, MAFB, FAM153B, GGTA1P, CLINT1, USP6, PLAGL1, YTHDC1, PEX11B, MYLIP, TMBIM4, RP11-693N9.2, ENDOU, H3-3A, MPP7,
NACA4P, TAL1, REEP1, SLC22A5, MANSC1, PSMD5, CD34, R3HDM2, RP1-278E11.3, FGD5, VPS36, RALA, LILRB5, MBTD1, ACADL, OMD, CLEC5A, FAM135A, RORA, ARPIN, MAP3K1, HEY2, GLTP, CILK1, LSM14A,
LRIG2, NAB1, PLEKHA1, SLITRK2, GJA1, SMPDL3A, DAAM1, PLA2G4D, TSPAN13, MTMR11, PPP3CB, ARGLU1, LNPK, ATP1B1, CNTNAP3B, EBF3, AC005251.3, EIF4E, ZFP14, PJA2, RP11-35D5.4, PTPRO, UBE2B, EIF4E3, NAP1L2,
EEF1AKMT2, TUSC1, HYCC2, SHOC2, DLG2, TRIT1, GAL3ST4, ZNF548, RP11-452N17.1, P2RY1, ANKRD62P1, PRRC1, PPM1L, ABI1, AVPR1A, THSD7A, ALG13, ATAD2B, MAMDC2, PLEKHH2, NEIL2, PCDHB16, TMEM168, TTC32, GABPB2,
RABL2A, RAMAC, GLB1L3, MTHFD2L, PPM1B, AFTPH, KLF11, LYVE1, BPIFC, ITM2B, ETV3, ZC3H11A, SLC16A10, GTF2IP1, RAB3D, NHLRC3, PPARGC1A, LY75, XK, RMND5A, YTHDF2, ATP8B4, TET3, RIOX2, UBE4B,
RALYL, HIPK3, RAB21, TMPRSS11GP, CACNB2, BRWD3, MTND5P26, NPM1P41, UBE2E2, TLR3, EFNA5, C2orf69, EVI5, CLEC2B, OARD1, TMEM9B, FLI1, KLRF2, RFFL, PHF10, NADK2, MYO6, BCL11A, MTATP6P26, PRKAA1
